Fukuyama congenital muscular dystrophy
Mus musculus, Rat Genome Database disease ontology annotations

A congenital muscular dystrophy-dystroglycanopathy type A that is characterized by muscle weakness, failure to thrive, severe intellectual and developmental disability, impaired vision and cardiac abnormalities and has material basis in mutation in the FKTN gene that produces the fukutin protein.

Identifier: DOID:0050559
Synonyms: FCMD; Fukuyama CMD; Fukuyama muscular dystrophy; Fukuyama Syndrome; Fukuyama type cerebromuscular dystrophy; Fukuyama type congenital muscular dystrophy
Parent terms: is a congenital muscular dystrophy-dystroglycanopathy type A
Evidence codes: IAGP association of genotype and phenotype; ISO sequence orthology

Genes annotated directly (2):
- Dag1 (dystroglycan 1): ISO PMID:11445638
- Fktn (fukutin): IAGP from MouseDO; ISO from OMIM; ISO PMID:11445638; 1 more
